Organism: Homo sapiens
Source: Harmonizome dataset dbGAP Gene-Trait Associations
Set type: trait
Association: gene-trait associations curated from genetic association studies
Measurement: genetic association by data aggregation from genome-wide association and other genetic association studies

Genes (9):
- ATRNL1 (attractin like 1)
- TMEM245 (transmembrane protein 245)
- DCDC2 (doublecortin domain containing 2)
- CRTC3 (CREB regulated transcription coactivator 3)
- PKNOX1 (PBX/knotted 1 homeobox 1)
- SHLD1 (shieldin complex subunit 1)
- KCTD2 (potassium channel tetramerization domain containing 2)
- MYRIP (myosin VIIA and Rab interacting protein)
- FAM110C (family with sequence similarity 110 member C)

Gene list: Neurobehavioral Manifestations
Signs and symptoms of higher cortical dysfunction caused by organic conditions. These include certain behavioral alterations and impairments of skills involved in the acquisition, processing, and utilization of knowledge or information. (Experimental Factor Ontology, EFO_0004364)
